PMC9301135-DataSheet1.xlsx-down Genes After TF pertrubatio-Unnamed 14
Homo sapiens, Enrichr library Rummagene signatures

Study: PMC9301135
Set type: gene sets mined from supplementary tables of open-access papers
Resource: https://rummagene.com/

Labelled down (263):
CDK18 GPR162 UPP1 LY9 S100B RARRES2 COX8A GAB1 PTH1R LEFTY1 ZFP36L2 BTF3 ADAM7 SULT1B1 GABARAPL3 B2M BMX STX4 FBN2 BLTP2 EIF5AL1 SEMA4B HNRNPA2B1 STAC NUB1
ITSN1 SLC10A2 CA3 TNNC1 SSTR4 KANSL2 DLG3 PAX9 CCL8 APBB1 GABRB3 SCN9A CD72 NEUROD6 EIPR1 TH NTHL1 SNCA ADAM22 CANT1 UROS CR2 ACRBP SEMA6A SPHK1
ECI2 HNF4G EIF5A PSMB8 PDZK1IP1 EIF2AK1 BIRC6 EPO VDR GDF5 TJP1 SLC22A9 SDHC SLC22A25 LHPP SF3B1 PTPN20 CCNDBP1 LSS ACTA1 TEF TAT TNFSF10 AGTR2 TESK1
MPO PARK7 ISCA2 POR VPS35 COCH ALOX15B CRABP1 HTR1F UGT2B4 SEMA3A RAG2 CLN8 EPHA7 ZNF503 ACVRL1 UGT2B15 PLCB1 SFRP4 CDCP1 MAFF KRT8 MYL3 SYT4 PIGN
AVIL SMAD5 GCSAM KCNJ3 PRPF38B DCP1A DOCK2 PXMP2 IL7 EPYC GABRR1 EPHA6 UNC50 FABP2 SCG2 ATP9A RPF1 SMARCAD1 ESRP1 WIZ SYNGR4 TPST2 PCDH7 SUCLA2 BTG1
RAMP2 NDUFC2 DDRGK1 STBD1 XPO6 ST8SIA3 MMP3 RANBP10 RANBP3 FGF19 HSD17B1 GLI1 VHL NEK1 KRT35 MYH8 P2RY2 LYST PPT1 RYR2 SLC9B2 GNAT1 IKZF2 GBP2 TRAK2
SST EMP1 NSUN2 COX14 JOSD2 ST3GAL6 RC3H2 TRAIP ADRA1A UGT2B10 SPAG5 SH2D2A GABARAPL1 PBDC1 BANF1 SHBG BET1L CFAP20 RPL7A UGT2B11 SCN3A SLC22A10 NRP1 FGFBP1 RBBP7
ZBTB2 DMTN ESR2 BPIFA2 CAMK2D GRPR TBCE CORT FLCN SCPEP1 TMED2 MTDH COX7B HDLBP CD46 AASS MAK CNOT1 SOX11 CDC73 RPP25L LFNG GLA CCNA1 ORC2
ANAPC13 CUEDC2 TGFBR2 UMPS CHRNB1 SYPL2 LGALS2 IVD CCL13 TMX1 INSIG1 G6PC3 USP29 UGT2B7 MS4A2 SLC27A5 RNF112 NDUFC2-KCTD14 GNB4 TBC1D1 CCL11 RNF38 ANGPT2 XDH CSF2RA
LGALS8 ERAL1 PRRG2 POLR2G HEY1 STX1B ACE2 HDGF HAND2 TRNT1 YES1 KCMF1 MMP13 NARS1 FOXA1 TRAPPC3 LRIG1 GBP3 HSPB1 ZNF771 MYO7A PCSK4 RNF123 CDH10 MAN1B1
XRN1 GBP1 UGT2B17 TASOR SEPTIN10 SLC2A5 MAPKAPK5 UGT2B28 UCHL1 CRISP2 CTNNBIP1 MAD2L1 PIP
